Set: lack
Species: Homo sapiens
Database: Harmonizome dataset GeneRIF Biological Term Annotations
Set type: biological term
Association: gene-biological term associations from literature-supported statements describing functions of genes
Measurement: association by literature curation

Genes (732):
ABCA1, ABCB1, ABCC1, ABCC2, ABCC4, ABCC5, ABL1, ACE, ACKR1, ACP1, ACVR1C, ADIPOQ, ADIPOR1, ADIPOR2, ADM, ADRA1A, ADRA1B, ADRB1, ADRB2, AFF1, AFP, AGER, AGK, AGO1, AGO2,
AGPAT2, AGT, AIF1, AIM2, AIRE, AKR1C2, AKT1, ALDH16A1, ALDH1B1, ALDH2, ALK, ALX3, AMHR2, ANGPT2, ANKK1, ANO10, AP2M1, AP3B1, APAF1, APC, APEX1, APLN, APOA5, APOBEC3G, APOE,
APOH, APP, APTX, AQP1, AQP2, AR, ARG2, ARHGEF6, ARRB2, ARSA, ASCL1, ATM, ATP1A2, ATP7B, ATR, ATXN3, B2M, B3GAT1, BAP1, BCAP31, BCL10, BCL2, BCL2L11, BDKRB1, BDKRB2,
BDNF, BGN, BIRC5, BMPR1A, BOLL, BRAF, BRCA1, BRCA2, BRMS1, BSCL2, BTK, C2, C3, C7, C9, C9orf72, CACNA1E, CALD1, CASP8, CAT, CAV1, CAVIN1, CBFB, CBL, CBLIF,
CBS, CCL2, CCL22, CCL5, CCN3, CCND1, CCND2, CCR5, CCR7, CD14, CD19, CD24, CD27, CD28, CD34, CD40, CD40LG, CD44, CD46, CD70, CDC25A, CDH1, CDH13, CDHR1, CDK9,
CDKN1A, CDKN1B, CDKN2A, CDSN, CEBPA, CEBPB, CFH, CFTR, CGB5, CHEK1, CHEK2, CHGA, CHRFAM7A, CHRM3, CHST3, CIITA, CLDN1, CLDN7, CLPTM1L, CMA1, CMAHP, CNR1, COCH, COIL, COL17A1,
COL18A1, COMT, COPS6, CR2, CRABP1, CREB1, CREBBP, CREM, CSF1R, CSF3R, CSNK2A2, CTCFL, CTLA4, CTSL, CUBN, CUX1, CXCL10, CXCL12, CXCL5, CXCL8, CXCR4, CXXC1, CXXC5, CYLD, CYP11B2,
CYP17A1, CYP19A1, CYP1A1, CYP27B1, CYP2C9, CYP2D6, CYP3A5, CYP7A1, DAOA, DAPK2, DCLRE1C, DEFB4A, DGAT1, DGKD, DKK1, DKK3, DMD, DNM1L, DPYD, DRD2, DUSP12, EBAG9, ECE1, ECM1, EDA2R,
EDN1, EDNRA, EDNRB, EFNB2, EGFL7, EGFR, EGR2, EHMT1, EHMT2, EIF4E, ENG, ENPP1, ENTPD2, EPHA1, EPO, ERBB2, ERBB3, ERBB4, ERCC2, ERCC4, ERO1B, ESR1, ESR2, F2, F2R,
F3, F8, FAAH, FABP2, FADD, FADS2, FANCC, FANCM, FAS, FASLG, FCER1A, FCGR2A, FCGR2B, FCGR3A, FCN2, FCN3, FGA, FGF23, FGFR2, FHIT, FLG, FLT4, FMR1, FOXA2, FOXO1,
FOXP3, FREM2, FSCN1P1, FTH1, FTO, FUS, FUT2, G6PC1, GABRB3, GAD2, GALNS, GAPDH, GATA2, GATA3, GCG, GCK, GFER, GFRA3, GGH, GHR, GHRHR, GHRL, GHSR, GJA1, GJB1,
GJB2, GJB6, GLA, GLUD1, GNA15, GNAQ, GNB3, GNE, GNMT, GP6, GPD1, GRIA2, GRIA4, GRIN2B, GSTA1, GSTM1, GSTO1, GSTP1, GSTT1, GTF2B, GUCY2C, GZMA, GZMB, H4C16, HAMP,
HBB, HCRT, HEG1, HES1, HFE, HIF1A, HLA-B, HLA-C, HLA-DPB1, HLA-DQA1, HLA-DQB1, HLA-DRB1, HLA-E, HLA-G, HMOX1, HMOX2, HNF1A, HNMT, HNRNPH1, HOXA2, HOXC8, HPRT1, HPSE, HRAS, HSD11B1,
HSD17B2, HSD17B3, HSF1, HSPD1, HTR1B, HTR2A, IFNAR1, IFNG, IFNGR1, IFNL1, IFNL3, IFNLR1, IGF1, IGF1R, IGF2, IGHD, IKZF1, IL10, IL10RB, IL12B, IL13, IL15, IL17A, IL18, IL2,
IL23A, IL2RA, IL33, IL3RA, IL4, IL4R, IL6, IL7, IL9, INS, INSIG2, INSL3, INSR, INSRR, IPO5, IRAK1, IRAK4, IRF3, IRF4, IRF6, IRS1, ITGA4, ITGAV, ITGB1, ITGB7,
ITLN1, JAK2, JAK3, JUND, JUP, KANSL1, KCNJ5, KCNN3, KCNQ1, KEL, KIF2A, KIF2C, KIR2DL2, KIR2DL4, KIR2DS2, KIR2DS5, KIRREL1, KISS1, KIT, KLF4, KLK10, KLK11, KLRC2, KLRG1, KMT2A,
KRAS, KRT19, KRT5, L1CAM, LARS1, LBR, LEF1, LEFTY1, LEP, LEPR, LGALS8, LGALSL, LGMN, LHCGR, LIN28B, LMNA, LORICRIN, LPA, LRP1, LRP5, LRP6, LRRK2, LSM10, LTBP1, LTBP4,
LUM, LY96, MAML2, MANBA, MAOA, MAP2K1, MAP2K4, MAPT, MARCHF5, MBD1, MBL2, MC3R, MCM2, MCM5, MCPH1, MDM2, MDM4, MED12, MET, MFN1, MGMT, MGP, MIF, MIR126, MIR146A,
MIR196A2, MIR221, MIR27A, MKI67, MLH1, MME, MMP1, MMP2, MMP3, MMP9, MPL, MPV17, MRAP, MRC2, MRPS12, MSH2, MSH6, MSX1, MTAP, MTHFR, MTM1, MTNR1A, MTNR1B, MTOR, MUC1,
MUC6, MYB, MYH11, NAPRT, NAT1, NAT2, NBN, NCAM1, NDN, NDUFAF4, NDUFS4, NEB, NELFB, NEWENTRY, NF1, NF2, NFKB1, NFKBIA, NLGN3, NLGN4X, NMNAT1, NOD2, NODAL, NOG, NOS2,
NOS3, NPC1, NPHS1, NPHS2, NPM1, NPSA, NPY, NQO1, NR2C2, NR3C1, NRAS, NRG1, NRL, NTF4, NTRK3, NUCB2, NUTM1, OAS1, OASL, OGG1, OGN, ONECUT1, OPRM1, ORAI1, P2RX7,
P2RY1, PAM, PAPPA, PARP1, PAWR, PAX8, PBX1, PCDH11X, PCDH11Y, PCNT, PCSK7, PDCD1, PDE4D, PDF, PDPN, PELI1, PEX1, PGR, PHF8, PHYKPL, PIAS4, PIK3CA, PIK3R3, PKM, PKN3,
PLA2G7, PLAGL1, PLK4, PNP, PNPLA2, PNPLA3, PNPLA6, POGLUT1, PPARG, PRF1, PRKAR1A, PRKCB, PRKDC, PRKN, PRL, PRPF31, PSEN1, PSIP1, PSMB9, PTEN, PTH, PTK2B, PTK7, PTPN1, PTPRN,
PTX3, PYY, RAC1, RAD51, RB1, REL, RELN, RET, RETN, REV1, RGS4, RHOA, RHOC, RIGI, RLBP1, ROPN1, ROS1, RRBP1, RS1, RTN4R, RTN4RL2, RXFP1, RXFP2, S100A6, S100B,
SARS2, SBDS, SCG5, SCGB3A1, SCN9A, SDC1, SELE, SELL, SEPTIN10, SERPINA1, SERPINA12, SERPINB6, SERPINF1, SFRP4, SFTPA2, SFTPB, SFTPD, SH2D1A, SHANK2, SHANK3, SIGLEC5, SIX2, SKI, SKP2, SLC11A1,
SLC15A1, SLC16A2, SLC26A4, SLC28A1, SLC5A5, SLC6A3, SLC6A4, SLC7A10, SMAD4, SMARCA1, SMARCA4, SMARCB1, SMN1, SNCA, SOD1, SOHLH1, SOX10, SPRR1A, SRC, SRY, SSB, SSTR2, SSTR5, STAT1, STAT3,
STAT4, STAT5A, STIM1, STK11, SULF1, SULT4A1, SYCP3, SYT11, TBX21, TCL1A, TERC, TERT, TET2, TFAP2B, TFE3, TGFB1, TGM3, THBD, THBS1, TICAM1, TIMP2, TIMP3, TLE3, TLR2, TLR4,
TLR9, TMPO, TNF, TNFAIP3, TNFRSF4, TNFSF10, TNFSF13B, TNNC1, TNNT2, TP53, TP63, TP73, TPH1, TPPP, TRA, TRAF2, TRAF3, TRB, TRD, TREM2, TRG, TRIM5, TRPV4, TSHR, TTK,
TTR, TUBB2A, TYMP, TYR, TYROBP, TYRP1, UBE3A, UCHL1, UNG, USP24, USP40, USP6, VAV2, VAV3, VCAN, VDR, VEGFA, VEGFB, VEGFD, VHL, VSX1, VSX2, VWF, WAS, WEE1,
WRN, XPA, XRCC1, YTHDC1, ZBTB16, ZEB1, ZEB2
